GO term: alkaline phosphatase activity
Species: Aspergillus nidulans FGSC A4
Database: Gene Ontology annotations
Description: Catalysis of the reaction: a phosphate monoester + H2O = an alcohol + phosphate, with an alkaline pH optimum.
Identifier: GO:0004035
Parent terms: is a phosphatase activity
Aspect: molecular function
Evidence codes: IBA biological aspect of ancestor; IEA electronic annotation

Genes annotated directly (3):
- ANIA_02493 (alkaline phosphatase): enables, IBA; IEA
- ANIA_02970 (4-nitrophenylphosphatase): enables, IBA; IEA
- ANIA_10563 (alkaline phosphatase): enables, IBA; IEA
